CLPB (Homo sapiens): relations recorded in curated interaction databases

CLPB interacts with ACOT2 (BioGRID) [PMID 32877691]; ADCK2 (IntAct/BioGRID) [PMID 27499296, 32707033]; AFG3L2 (BioGRID) [PMID 32877691]; AIFM1 (IntAct/BioGRID) [PMID 29568061, 34079125]; AMBRA1 (BioGRID) [PMID 30166453]; ANGPTL7 (BioGRID) [PMID 33961781]; APEX1 (BioGRID) [PMID 28986522]; APOO (BioGRID) [PMID 32877691]; AQP12B (BioGRID) [PMID 33961781]; ARFIP1 (IntAct/BioGRID) [PMID 28514442, 33961781]; AURKB (BioGRID) [PMID 31586073]; BIRC3 (BioGRID) [PMID 30948266]; BIRC6 (BioGRID) [PMID 32877691]; C15orf48 (BioGRID) [PMID 27499296]; CAPZB (BioGRID) [PMID 35271311]; CCNF (BioGRID) [PMID 36114006]; CDKN3 (BioGRID) [PMID 27432908]; CEP70 (IntAct/BioGRID) [PMID 25416956]; CFTR (IntAct) [PMID 36012204]; CHCHD10 (BioGRID) [PMID 27499296]; CHCHD3 (BioGRID) [PMID 32877691]; CHEK1 (IntAct/BioGRID) [PMID 32707033, 32877691, 36736316]; CIMAP1C (BioGRID) [PMID 33961781]; CISD3 (BioGRID) [PMID 27499296]; CIT (BioGRID) [PMID 31586073].
CLPB interacts with CKMT1A (BioGRID) [PMID 32877691]; CKMT1B (BioGRID) [PMID 32877691]; CLUH (IntAct/BioGRID) [PMID 28514442, 33961781]; COA7 (BioGRID) [PMID 32877691]; COPS6 (IntAct/BioGRID) [PMID 19615732]; COQ10B (BioGRID) [PMID 27499296]; COQ8A (BioGRID) [PMID 27499296]; COQ8B (IntAct/BioGRID) [PMID 27499296, 32707033]; COQ9 (BioGRID) [PMID 27499296]; COX14 (IntAct/BioGRID) [PMID 29568061]; COX15 (BioGRID) [PMID 32877691]; COX4I1 (IntAct/BioGRID) [PMID 29568061, 34079125]; COX6B1 (BioGRID) [PMID 32877691]; CUL3 (IntAct/BioGRID) [PMID 21145461, 34591642, 35563538]; DAP3 (BioGRID) [PMID 32877691]; DDX19B (BioGRID) [PMID 33961781]; DHRS4 (BioGRID) [PMID 27499296]; DHX30 (BioGRID) [PMID 32877691]; DIABLO (BioGRID) [PMID 32877691]; DLST (BioGRID) [PMID 32877691]; DNAJC30 (BioGRID) [PMID 33957083]; DNAJC4 (BioGRID) [PMID 33957083]; DUSP21 (BioGRID) [PMID 28675297]; DUSP22 (BioGRID) [PMID 28675297]; DUSP23 (BioGRID) [PMID 28675297].
CLPB interacts with E2F4 (BioGRID) [PMID 35253629]; EGLN3 (BioGRID) [PMID 26972000]; EIF5 (IntAct/BioGRID) [PMID 28514442, 33961781]; EP300 (BioGRID) [PMID 33742100]; ERCC6L (BioGRID) [PMID 26186194]; ESR1 (IntAct/BioGRID) [PMID 31527615]; ESR2 (BioGRID) [PMID 29509190]; EXOG (IntAct/BioGRID) [PMID 28514442, 33961781]; FAM136A (BioGRID) [PMID 27499296]; FAM20C (IntAct) [PMID 22582013, 26091039]; FASTKD5 (BioGRID) [PMID 32877691]; FBXL13 (BioGRID) [PMID 29348145]; FBXO32 (BioGRID) [PMID 33462405]; FOXRED2 (BioGRID) [PMID 33961781]; GRK6 (IntAct/BioGRID) [PMID 32707033]; GTPBP10 (IntAct/BioGRID) [PMID 28514442, 33961781]; HAX1 (BioGRID) [PMID 31048321, 32877691, 33961781]; HDAC11 (IntAct/BioGRID) [PMID 23752268]; HNF4A (BIND) [PMID 14988562]; HOXB1 (BioGRID) [PMID 33961781]; HSPA2 (BioGRID) [PMID 33961781]; HSPA8 (BioGRID) [PMID 33961781]; HTRA1 (IntAct) [PMID 28642151]; HTRA2 (IntAct/BioGRID) [PMID 10971580, 24698088, 28642151, 31470122, 31617661]; HTRA3 (IntAct) [PMID 26110759, 28642151, 31470122, 31899476].
CLPB interacts with HTRA4 (IntAct) [PMID 31036715, 31470122]; IARS2 (BioGRID) [PMID 32877691]; ICA1 (BioGRID) [PMID 33961781]; IMMP1L (IntAct/BioGRID) [PMID 31617661]; IMMP2L (IntAct/BioGRID) [PMID 31617661]; IMMT (BioGRID) [PMID 32877691]; IRAK1 (IntAct/BioGRID) [PMID 32707033]; IRS4 (IntAct/BioGRID) [PMID 25036637]; KIAA1191 (IntAct/BioGRID) [PMID 28514442, 33961781]; KMT2C (IntAct/BioGRID) [PMID 30021884]; LACTB (IntAct/BioGRID) [PMID 31617661]; LINC02694 (BioGRID) [PMID 33961781]; LONP1 (IntAct/BioGRID) [PMID 24520911, 32877691]; LRPPRC (BioGRID) [PMID 35831314]; LRRK2 (IntAct) [PMID 31046837]; MAIP1 (BioGRID) [PMID 27499296]; MAP2K7 (IntAct/BioGRID) [PMID 32707033]; MCM2 (BioGRID) [PMID 25963833]; MCUB (BioGRID) [PMID 32877691]; MDFI (IntAct/BioGRID) [PMID 19060904]; MDM2 (IntAct/BioGRID) [PMID 28514442, 33961781]; MOCS3 (BioGRID) [PMID 33961781]; MOK (IntAct/BioGRID) [PMID 30021884]; MRPS2 (BioGRID) [PMID 32877691]; MRPS22 (BioGRID) [PMID 32877691].
CLPB interacts with MRPS24 (BioGRID) [PMID 32877691]; MRPS26 (BioGRID) [PMID 32877691]; MRPS27 (BioGRID) [PMID 32877691]; MRPS31 (BioGRID) [PMID 32877691]; MRPS34 (BioGRID) [PMID 32877691]; MRPS35 (BioGRID) [PMID 32877691]; MRPS5 (BioGRID) [PMID 32877691]; MRPS7 (BioGRID) [PMID 32877691]; MRPS9 (BioGRID) [PMID 32877691]; MTFP1 (BioGRID) [PMID 33961781]; MTIF2 (IntAct/BioGRID) [PMID 28514442, 33961781]; MTX2 (BioGRID) [PMID 32877691]; NAP1L5 (IntAct/BioGRID) [PMID 28514442]; NDUFA13 (BioGRID) [PMID 33961781]; NDUFA4 (BioGRID) [PMID 27499296]; NDUFA5 (BioGRID) [PMID 32877691]; NDUFA8 (BioGRID) [PMID 32877691]; NDUFAF8 (BioGRID) [PMID 27499296]; NDUFS1 (BioGRID) [PMID 32877691]; NDUFS3 (BioGRID) [PMID 27499296, 32877691]; NDUFS8 (BioGRID) [PMID 32877691]; NDUFV3 (BioGRID) [PMID 32877691]; NEK4 (IntAct/BioGRID) [PMID 32707033]; NRBP2 (IntAct/BioGRID) [PMID 32707033]; NRIP1 (IntAct) [PMID 35914814].
CLPB interacts with NTRK1 (BioGRID) [PMID 25921289]; OCIAD1 (BioGRID) [PMID 27499296, 32877691]; OGA (BioGRID) [PMID 26186194]; OGT (BioGRID) [PMID 32994395]; OMA1 (IntAct/BioGRID) [PMID 31617661]; OPA1 (BioGRID) [PMID 31048321, 32877691]; OPA3 (BioGRID) [PMID 27499296]; OSBPL10 (IntAct/BioGRID) [PMID 19615732]; P2RY6 (IntAct/BioGRID) [PMID 30833792]; PAG1 (IntAct/BioGRID) [PMID 28514442, 33961781]; PAK5 (BioGRID) [PMID 27499296]; PALM2AKAP2 (BioGRID) [PMID 35831314]; PARL (IntAct/BioGRID) [PMID 31617661]; PARP1 (BioGRID) [PMID 35271311]; PDE4D (BioGRID) [PMID 33961781]; PEX3 (BioGRID) [PMID 34079125]; PHB2 (BioGRID) [PMID 34079125]; PINK1 (IntAct/BioGRID) [PMID 32707033]; PLEKHA4 (BioGRID) [PMID 31091453]; PLEKHG7 (BioGRID) [PMID 33961781]; PLGRKT (IntAct/BioGRID) [PMID 29568061]; PPIP5K1 (BioGRID) [PMID 33961781]; PPTC7 (BioGRID) [PMID 33961781]; PRKAA2 (IntAct/BioGRID) [PMID 32707033]; PRKACG (IntAct/BioGRID) [PMID 32707033].
CLPB interacts with PRKN (BioGRID) [PMID 35256949, 35509820]; PSMB8 (BioGRID) [PMID 33961781]; PTCD3 (BioGRID) [PMID 32877691]; PTPMT1 (BioGRID) [PMID 27499296, 28675297]; PUS7 (BioGRID) [PMID 33961781]; RAF1 (IntAct/BioGRID) [PMID 36244648, 37045861]; RBM14 (BioGRID) [PMID 35271311]; RCC1L (BioGRID) [PMID 27499296]; REC8 (IntAct/BioGRID) [PMID 24981860]; RECQL4 (BioGRID) [PMID 29229926]; RHOA (BioGRID) [PMID 31871319]; RHOG (BioGRID) [PMID 31871319]; RIPK4 (IntAct/BioGRID) [PMID 26972000]; RMND1 (BioGRID) [PMID 32877691]; RPS6KA5 (IntAct/BioGRID) [PMID 32707033]; SAMM50 (BioGRID) [PMID 32877691]; SCO1 (IntAct/BioGRID) [PMID 29568061]; SEC16A (BioGRID) [PMID 35271311]; SETDB1 (IntAct/BioGRID) [PMID 28514442, 33961781]; SFXN1 (IntAct/BioGRID) [PMID 29568061, 34079125]; SIRT6 (BioGRID) [PMID 34244565]; SLC15A3 (IntAct/BioGRID) [PMID 30833792]; SLC16A11 (IntAct) [PMID 28666119]; SLC25A12 (BioGRID) [PMID 32877691]; SLC25A28 (IntAct/BioGRID) [PMID 30833792].
CLPB interacts with SLC25A48 (BioGRID) [PMID 33961781]; SLC25A51 (BioGRID) [PMID 32877691]; SMAD9 (IntAct/BioGRID/HPRD) [PMID 15231748]; SNRNP70 (BioGRID) [PMID 29802200]; SQSTM1 (IntAct) [PMID 20562859]; SRMS (IntAct/BioGRID) [PMID 32707033, 33961781]; STAU1 (BioGRID) [PMID 30948266]; STK33 (BioGRID) [PMID 36736316]; STPG3 (BioGRID) [PMID 33961781]; SURF1 (BioGRID) [PMID 32877691]; TERF1 (IntAct) [PMID 28642151]; TERF2 (BioGRID) [PMID 20811636]; TIMM13 (BioGRID) [PMID 32877691]; TIMM29 (BioGRID) [PMID 32877691]; TIMP3 (BioGRID) [PMID 33961781]; TIPARP (BioGRID) [PMID 35439318]; TRAP1 (BioGRID) [PMID 34079125]; TRAPPC2L (BioGRID) [PMID 33961781]; TRIM11 (IntAct/BioGRID) [PMID 28514442, 33961781]; TRIM67 (BioGRID) [PMID 36215168]; TRMT10C (IntAct) [PMID 18984158]; TRMU (BioGRID) [PMID 33961781]; TRUB2 (BioGRID) [PMID 27499296]; TSEN2 (BioGRID) [PMID 26186194]; TSSK6 (IntAct/BioGRID) [PMID 32707033].
CLPB interacts with TTF2 (IntAct/BioGRID/HPRD) [PMID 12927788, 26186194, 33961781]; UCHL3 (IntAct/BioGRID) [PMID 19615732, 26186194, 28514442, 33961781]; UNC93B1 (IntAct/BioGRID) [PMID 30833792]; USP30 (IntAct/BioGRID) [PMID 19615732]; USP48 (BioGRID) [PMID 35831314]; UVRAG (IntAct) [PMID 20562859]; VIRMA (BioGRID) [PMID 29507755]; WEE2-AS1 (BioGRID) [PMID 36123327]; XPO1 (BioGRID) [PMID 26673895]; YME1L1 (IntAct/BioGRID) [PMID 31617661]; YWHAQ (BioGRID) [PMID 35831314]; ZFYVE1 (BioGRID) [PMID 33499712]; ZNG1A (BioGRID) [PMID 33961781]; ZRANB1 (BioGRID) [PMID 35944360].